Organism: Homo sapiens
Source: ChEA3 tissue library, upper GI
Content: genes co-expressed with the factor in samples of this tissue

Co-expressed genes (300):
CRABP1, NPY, TBX3, NOS1, MAP1B, GNAO1, NCOA7, ETV1, NDRG4, PTPRR, RP3-422G23.4, GCNT1P3, PRPH, ATP6V1G2, CAMKV, VIP, GAP43, TAGLN3, CARTPT, ENC1, CHRNA3, LIX1, MAPT, CRMP1, HAND2,
GAL, CHGB, KATNAL1, RTN1, FNBP1L, ARPP21, TUBB2B, RIMBP2, PRDX2P1, PHOX2B, DLX5, TUBB2A, RP11-541M12.3, DUTP3, TMEM255A, ELAVL4, RHOT1P3, MAP2, SIRPD, NEFL, OR14C36, BRSK1, RTN3P1, OR5AO1P, UCHL1,
DPYSL3, DAGLA, ABHD17AP5, ANKRD26P2, AC006994.3, CITED1, PDC, ACTR3BP3, PCDHA3, ST13P11, LRRN3, ENHO, NCAM1, RUNDC3B, RET, CTD-3105H18.4, SYN2, HSPA8P18, NRG3, KIF26A, UNC13A, MSH4, NGB, TAL2, CALM2,
TMEM108, SCG3, SYNGR3, BEX2, TUBB3, SLC25A4, DRGX, CEND1, JPH4, TMEM196, RP11-420J11.1, OLFM2, TMEFF2, FIMP1, FRG1KP, HS6ST3, SCG2, KRT18P17, LARP7P4, CDH2, KIAA1549, C8orf89, DPYSL5, MAB21L1, RPSAP40,
CRIP2, AMER2, ENO2, ELAVL3, CD1D, TMEM121B, APLP1, NOL4L, OGFOD1P1, PCSK1N, L1CAM, TCEAL2, RPL17P20, CHST8, FRMD3, PLPPR5, BAALC, ATP5MGP2, KNCN, IQSEC3, HMGB1P12, IFIT1B, AC009336.19, MTND4P34, MAP7D2,
RPL23AP44, HOXD3, PENK, KRTAP9-8, ATP1A3, MAPK8IP1, CTD-2384B9.1, RP1-281H8.3, ASS1P7, NEFM, ZDHHC22, MLLT11, VAMP2, ACR, ARC, NICOL1, TUBA1A, ASL, LTK, PRLHR, RABIF, DBIL5P, PAFAH1B3, KIF5A, DNER,
OXSR1, PDLIM5, CARMIL3, FAM131C, STMN2, CPLX2, BEX4, RP4-803A2.1, CDH12, PLPP4, PCSK2, ANK2, PCBP3, RNF19BPY, SLC1A2, NPY2R, GPR68, SYBU, INA, RAB6B, OSTN, NKAIN1, MEGF11, GNG2, RP11-165N19.2,
OR12D3, RP11-403N16.5, RAB3B, F7, DNAJC6, EIF4A2P3, ATP6V0B, DCX, SOX8, BICD1, GNAQP1, DACT1, SNRPGP14, DPF3, CAMTA1, AC011742.3, KRT18P32, SYN1, UBE2QL1, BEX1, PTGER3, PLPPR2, PPP1R1A, SLIT1, GARIN6,
CTD-2061E19.1, KIFAP3, AC000374.1, RP11-778J16.2, ASIC4, CHL1, CTD-2616J11.11, COMTD1, MIPEPP1, CHRNB4, KIAA0930, RP13-685P2.7, ELOCP31, GAB4, SYT3, RGS11, DRAP1, RPS8P10, SCG5, RTN4, GRIA4, CT45A5, ODAD4, KIF3A, ATG5,
CORO2B, CHN1, RP11-350G24.2, CT45A10, GDAP1L1, PTPMT1, CCNI, MAP1LC3A, RP11-983G14.3, TMEM198, FAM241B, GRK3, PPP1R17, KIF21A, FAAHP1, ZNF155, GLRA3, FBLL1, RP11-369K16.1, USP9YP13, RP11-386M24.1, ZNF138, C14orf132, PGM2L1, GARNL3,
HCRT, ASB12, ZDHHC8BP, TRIM67, FXYD7, CCDC136, PCDHA10, OR1AB1P, OBSCN-AS1, GNG8, TTBK1, RP11-451M19.2, SCCPDH, MTND4P32, HCRTR2, SCN11A, FGF1, LFNG, RNF157, MTMR9, GPR32, FAM131B, SCN3B, SEZ6L2, DMRTC2,
SARAF, RAB3A, RBM24, RP11-562I5.2, DEPDC4, SLC23A1, TBPL1, TBCB, RPL36AP43, SLC8A3, KLF2P2, CHODL, RPL7AP69, CYP2R1, ATP5F1BP1, BTBD8, PALM2AKAP2, SEZ6L, SYT7, FAM13C, FAM76A, MCRIP1, SCN9A, LANCL3, CALM1

Transcription factor: HOXD4 (homeobox D4)
